# ZNF496 (zinc finger protein 496)

Organism: Homo sapiens
Source: ChEA3 tissue library, innate immunity
Content: genes co-expressed with the factor in samples of this tissue

Co-expressed genes (300):
GTPBP1, CMTR1, CASZ1, DHX58, TRIM5, MOV10, YEATS2, SPATS2L, TMCC2, SLCO5A1, MX2, TMPRSS13, HELZ2, HIRA, MUC1, BAZ2A, PDGFRL, USP42, EIF2AK2, PML, ZC3H7B, ARAP2, HESX1, STK24, TDRD7,
ATP10A, NCOA7, STIMATE, NR4A3, SOCS2, OAS3, HERC6, MAPK11, EDARADD, VAV2, TNFAIP1, RNF213, SRGAP2, PHACTR4, CR1L, TMEM268, TENT4A, RIGI, FXYD6, MVB12B, WDR86, EZH2, ANO7L1, AIDA, CMPK2,
APOL1, BATF3, ISG20, RPS6KC1, LRSAM1, PARP14, NUB1, OASL, XRN1, RUSC1, HERC5, TOR1B, IFIH1, LONRF1, AGRN, BCL2L13, CARM1, LAMP3, DEPP1, SHFL, OAS2, RP5-966M1.6, TIA1, IFI44, CASP7,
SLAMF7, TTYH2, HAPLN3, NCK2, ATXN7L1, TCF7L1, LRRC32, XAF1, EPSTI1, CDK2, NOD1, ABTB2, SMG7, SOCS1, ZC3H4, TRIM26, ETV7, STAT5A, CUL1, FNBP1, USP18, FSCN1, FAM177A1, CDC42EP4, ETV3,
STAT2, IL27, AMBRA1, TRAF1, RTP4, DIP2B, MASTL, CPEB2, SIGLEC1, RUBCN, NEURL3, APOL6, RSAD2, PNPT1, ANKRD33B, C19orf12, TRIM25, PARP10, RAB12, BATF2, FZD6, CD274, IFIT1, JADE2, RBMXL1,
CD80, CNP, HSH2D, MEFV, SRGAP2C, CGAS, STIMATE-MUSTN1, ATXN7, SMARCA5, TMEM63B, UBXN2A, ZBTB42, ZBTB5, ARMCX1, IFITM3, CYP7B1, ZNF618, MTMR4, SMTNL1, BMPR2, RNF19B, DDX60, TLK2, PRDM8, HDX,
GPR132, TBC1D22B, IL15RA, TRIM14, ADAR, JAK2, N4BP2L1, FNDC11, OPTN, EXT1, ZBTB10, WDR59, GMPR, CBLN3, GPBP1, NAV1, KIF2A, TRAFD1, IL10RA, CFLAR, RBM43, SRGAP2B, GBP1P1, SINHCAF, CSAG3,
SAMD9, IGSF8, ZNFX1, ZHX2, AMOTL2, CYRIA, ITIH4, SPAG1, MIA3, CGNL1, WHAMM, SAMD4A, ANKFY1, IFI35, MX1, BIRC2, CASP10, ANTXR2, SIAH2, PLEKHA4, MICB, CCSER2, DIPK1A, LAG3, SSTR2,
CD40, APOL2, DCP1A, CSAG1, ISG15, ENTREP3, MAP3K13, PXT1, PRLR, HUWE1, OAS1, BIRC3, CRLF2, SRGAP2D, IFIT3, LRRC3, HLA-K, HCG4P11, ARHGEF11, OSR2, RUMY1, RAB8B, DROSHA, ACOD1, PTGIR,
PLA1A, MAPKBP1, ENO1P1, JADE3, PARP12, ZDHHC9, NRG2, CSRP2, RND1, PRRG4, ZC3HAV1, TRIM56, OTOF, ASPHD2, MCOLN2, SEMA4C, NHSL3, HDAC6, TMEM255A, OTUD4P1, AMER1, GRAMD2B, LRRC1, RAPGEF2, C17orf67,
KCNN1, TMEM131, RABGAP1L, RNF31, BLZF1, NOCT, ACSM5, RP11-726G1.1, OXTR, TRADD, PI4K2B, MED13L, IFFO2, GAB2, RNF122, ITPRIPL2, STX17, FMR1, ITPKC, RCSD1, AC234582.1, PLEKHN1, CGN, GRB10, GOLGA8K,
TAP1, ARL5B, KHDRBS1, IGFBP4, NEDD1, GPR180, TOMM34, CCL5, PPP1R15B, SLC37A3, IFIT5, AC234582.2, ST8SIA4, ANGPTL4, NTN1, CYP21A2, B4GALT4, MAML1, IL1R1, PGM5, RNF217, HES4, UNK, NIBAN1, ELMO2
